Organism: Homo sapiens
Source: Enrichr library Virus-Host PPI P-HIPSTer 2020
Set type: human proteins that interact, or are predicted to interact, with a virus or viral protein
Resource: http://phipster.org/

Genes (43):
- ARHGEF4 (Rho guanine nucleotide exchange factor 4)
- B2M (beta-2-microglobulin)
- BAG3 (BAG cochaperone 3)
- BCAN (brevican)
- CD302 (CD302 molecule)
- CD8A (CD8 subunit alpha)
- CLEC10A (C-type lectin domain containing 10A)
- CLEC12A (C-type lectin domain family 12 member A)
- CLEC1B (C-type lectin domain family 1 member B)
- CLEC4A (C-type lectin domain family 4 member A)
- CLEC4C (C-type lectin domain family 4 member C)
- CLEC4D (C-type lectin domain family 4 member D)
- CLEC5A (C-type lectin domain containing 5A)
- CLEC9A (C-type lectin domain containing 9A)
- COLEC12 (collectin subfamily member 12)
- CTNNB1 (catenin beta 1)
- EGFR (epidermal growth factor receptor)
- EP300 (EP300 lysine acetyltransferase)
- EZR (ezrin)
- FN1 (fibronectin 1)
- GRB2 (growth factor receptor bound protein 2)
- HSP90AA1 (heat shock protein 90 alpha family class A member 1)
- HSP90AB1 (heat shock protein 90 alpha family class B member 1)
- HSPA5 (heat shock protein family A (Hsp70) member 5)
- MRC1 (mannose receptor C-type 1)
- MSN (moesin)
- PKD1 (polycystin 1, transient receptor potential channel interacting)
- PLA2R1 (phospholipase A2 receptor 1)
- PSMD4 (proteasome 26S subunit ubiquitin receptor, non-ATPase 4)
- RACGAP1 (Rac GTPase activating protein 1)
- SFN (stratifin)
- SRC (SRC proto-oncogene, non-receptor tyrosine kinase)
- STAT1 (signal transducer and activator of transcription 1)
- STAT3 (signal transducer and activator of transcription 3)
- VCAM1 (vascular cell adhesion molecule 1)
- VCAN (versican)
- XIAP (X-linked inhibitor of apoptosis)
- YWHAB (tyrosine 3-monooxygenase/tryptophan 5-monooxygenase activation protein beta)
- YWHAE (tyrosine 3-monooxygenase/tryptophan 5-monooxygenase activation protein epsilon)
- YWHAG (tyrosine 3-monooxygenase/tryptophan 5-monooxygenase activation protein gamma)
- YWHAH (tyrosine 3-monooxygenase/tryptophan 5-monooxygenase activation protein eta)
- YWHAQ (tyrosine 3-monooxygenase/tryptophan 5-monooxygenase activation protein theta)
- YWHAZ (tyrosine 3-monooxygenase/tryptophan 5-monooxygenase activation protein zeta)

Gene set: Macacine alphaherpesvirus 1 membrane protein UL45 (gene: UL45)
